Organism: Homo sapiens
Source: CellMarker 2.0
Tissue: Skin
Condition: normal

Marker genes (3):
- NRXN1 (neurexin 1): experiment (PMID 32035984)
- TUJ1: experiment (PMID 30503143)
- UCHL1 (ubiquitin C-terminal hydrolase L1): reported as PGP9.5; experiment (PMID 35278628)

Cell type: Neuron, Skin
Cell Ontology: CL:0000540
Papers: Single-cell transcriptome analysis of human skin identifies novel fibroblast subpopulation and enrichment of immune subsets in atopic dermatitis. The Journal of allergy and clinical immunology 2020 (PMID 32035984) | Single-Cell Sequencing of iPSC-Dopamine Neurons Reconstructs Disease Progression and Identifies HDAC4 as a Regulator of Parkinson Cell Phenotypes. Cell stem cell 2019 (PMID 30503143) | Schwann cell contribute to keloid formation. Matrix biology : journal of the International Society for Matrix Biology 2022 (PMID 35278628)
